GO term: polyribonucleotide nucleotidyltransferase activity
Species: Caenorhabditis elegans
Database: Gene Ontology annotations
Description: Catalysis of the reaction: RNA(n+1) + phosphate = RNA(n) + a nucleoside diphosphate.
Identifier: GO:0004654
Parent terms: is a nucleotidyltransferase activity
Aspect: molecular function
Evidence codes: IBA biological aspect of ancestor; IEA electronic annotation

Genes annotated directly (1):
- pnpt-1 (polyribonucleotide nucleotidyltransferase): enables, IEA; IBA
